Organism: Saccharomyces cerevisiae
Source: YeastEnrichr library GO Biological Process 2018
Set type: genes annotated to a Gene Ontology biological process

Genes (23):
DCS1, DCS2, DDR2, DPL1, ERT1, GCN4, GSM1, GTR1, GTR2, HSP31, HSP32, HSP33, IRS4, KOG1, PEP4, PRB1, RIM15, SNO4, SRB2, TAX4, TTI2, YPF1, ZPR1

Gene list: cellular response to nutrient levels (GO:0031669)
